Organism: Homo sapiens
Source: ChEA3 tissue library, fibroblast
Content: genes co-expressed with the factor in samples of this tissue

Co-expressed genes (300):
VDAC1P4, GSTM5, HMGB1P20, ZNF602P, RP11-90H3.2, PHOX2A, LILRA4, RP11-330M2.4, RP11-124L9.2, FOXP3, RP11-700P18.2, CHTOP, RP11-172F4.2, RFXAP, YBX1P3, PTP4A2, LYPD5, AC104306.1, RP11-425L10.1, HNRNPA1P67, RP11-310N16.1, CAMKMT, ROS1, RP11-552F3.12, GPATCH4,
RPS19P3, RP3-340B19.2, ADRA1A, CKS1BP3, TNPO3, CDK5RAP1, RP11-96C23.11, FAM209B, HOXA3, FGF13, ACTL11P, TMEM156, CLCN2, LCA5L, SYTL4, RP11-65E22.2, BAIAP3, ZNF44, KLHL34, WBP11P1, EMC3-AS1, PPIAP29, FBXO40, CIAO3, LGSN,
DFFB, HMGB1P5, OLA1P3, EIF1, WDR13, CTB-47B11.1, PROM2, RPL5P22, JRK, SUSD1, RPL5P29, RAB13, ZMYND10, PTMA, TMEM236, RPL7P11, MTATP6P27, RPL5P5, GPS2, RP11-481K16.2, SPRYD7, RP11-208P4.1, EEF1DP5, HSFY1, TTF2,
TMEM53, HMGN2P46, RBMX2P3, CTC-559E9.6, RP11-64B16.2, FKBP14, HSP90AB2P, SNX31, TBC1D3I, FAAP20, USP9YP4, LRTM2, ZNF589, RP11-124D2.7, CASP16P, RP11-643G16.4, PDE1B, RPS4XP5, ITK, RP11-567M21.3, CTD-2554C21.2, A4GALT, IFT22, TMT1A, LRRC49,
RPS13P2, ENPP3, MORN3, UBOX5, AGAP12P, RPP21, FTLP6, ATF4P3, MTND4P24, CENPW, CASP14, ATP5F1AP2, GRHL1, FAM86JP, FAM78A, SKINT1L, SLC24A5, PSMD7P1, RPL23P4, FRRS1L, SPOP, RPL5P20, AP000797.2, KLHL27, ZSCAN25,
AC006509.4, TPGS1, GLCCI1, SETDB2, MYL6B, PIK3CD, SIGLEC14, RP4-800G7.2, UBXN1, ZRANB3, STAG3L3, LDLRAD1, AC019109.1, RPL5P7, RP4-613B23.5, IGBP1P1, DDT, SEPTIN7P2, ZC3H12B, MTCO1P15, CTA-246H3.11, RP11-368M16.6, RIT1, PSMC5, FFAR4,
VDAC3, MACROD2, RPL23P2, DLEU1, RPS20P22, MAP3K13, OR13I1P, G2E3, ESYT3, AC073065.3, ANP32B, LY75, NFYC, RP11-111H13.1, HMGB1P11, CSNK1E, PI4KAP2, MSI1, CCR6, RP11-113C12.2, SEC61A2, RP11-77H9.1, SPATA31C1, VNN2, POU6F1,
MRI1, ZNF649, C1orf167, FFAR2, LRRC37A9P, PTCHD1, KLK2, BPHL, ADAMTSL2, CEACAM8, C8orf48, RPS27A, LCN15, RNASEH1, TOMM40, BDH1, PRR13P5, ARSA, SLC26A8, DLX3, LRRC74B, ATG9B, UBE2R2, EDF1, FTLP2,
DNAJB5P1, TCEAL6, ACAD8, CRYZL1, RAB4B, TOP6BL, NFATC3, CFAP74, FAM161B, LMBR1L, ATP5MF, SLC35F5, SEPTIN7P7, RP11-234A1.1, RP11-603J24.9, CSMD3, AKR1D1, PHF21A, TRPV3, TCHP, RPL23AP57, B3GNT5, TMC2, ZNF428, RAET1E,
TRIM69, RRAD, SGTB, MTND4P35, ARMC10, ANAPC1P1, GABPB2, ASB16, SCRG1, CHRNB1, ZFP14, SFXN2, LA16C-431H6.6, GOLGA8R, ATP5IF1, MYOZ3, H3P16, MOCS1, RP11-15G8.1, REX1BD, LYZ, FAM221A, RHOXF2B, CYP4B1, CA13,
ETFBKMT, CDH17, MED30, RP11-411B6.6, RP11-80H18.3, ZNF37A, LINC00933, PRAM1, SLC2A5, ABCC6, TVP23B, YLPM1, LSM7, MRPS33, SIGLEC11, DNAI4, TVP23C, VPS37B, KLHL20, FAM197Y7, FAM197Y3, SPRYD4, YBX1P1, LCN12, KLHL6,
IFT57, MTFMT, NCLN, SRP19, B4GALT2, SMIM14, ZNF620, GSPT1, AACS, AC005042.1, AC006499.9, AC007322.5, AC008622.1, AC008641.1, AC008746.10, AC010154.2, AC010518.3, AC011380.1, AC012363.1, AC015818.6, AC016734.1, AC017019.1, AC018902.1, AC022210.1, AC026449.1

Transcription factor: RHOXF2 (Rhox homeobox family member 2)
